Organism: Mus musculus
Source: RegNetwork

Targets (1035):
Myo9a, Fst, Atp8b2, Magt1, Spink2, Fbxl3, Klhdc2, Mapk9, Cdk17, Nptn, Cxadr, Kat6b, Fubp1, Acap2, Fryl, Gna13, Hsd3b5, Ccdc69, Osbpl6, Anln, Cep120, Ntf3, Tut4, Ctdspl2, Ctr9,
Memo1, Actr3, Npat, Cdc40, Galnt2, Zfp148, Macir, Zbed4, BC052040, Cldn23, Gnai1, Hspe1, Ddx5, Sox21, Ewsr1, Clasp2, Prpf4b, Ide, Dll1, Adgrb3, Cdkal1, Asf1a, Kit, Opn5, Fbxo3,
Ncoa2, Slc72a1, Senp5, Traf3ip3, Hycc1, A830018L16Rik, Akap11, Tmem39b, Cd2ap, Tmem106b, Cdh9, Cdyl, Ythdf3, Arhgap6, Ap3m1, Bod1l, Fdx1, Glce, Tvp23b, Fat3, Thra, Cntn3, Neurog2, BC032203, Nhlh2,
Nr1d2, Calm1, Lcorl, Rps6ka5, Rnf150, Serinc5, Miso1, Zfp24, Srsf5, Ahr, Pgr, Zbtb33, Hdlbp, Vps54, E130308A19Rik, Ccng2, Golt1b, Mcmbp, Acvr2a, Clint1, Slc24a2, Runx1, Klhl20, Myo1b, Cacnb2,
Limch1, Cdh12, Enah, Zbtb18, Rbms1, Cwc25, Greb1, Ibtk, Map4k4, Igdcc4, Mat2a, Hnrnph3, Phldb2, Angpt1, Myl12a, Rsbn1, Med14, Ppwd1, Suco, Pprc1, Ccnc, Nfib, Sun1, Wnt3, Dnajc2,
Lmx1a, Id2, Cnga2, Hnrnpdl, Serinc3, Mitf, Lamc1, Abhd17c, Fbxo38, Mims1, Msrb3, Rif1, Aff4, Cask, Thsd7b, Bdh1, Tinag, Cntnap2, Zfp652, Zbtb44, Wdr37, Pdgfra, Fgfr4, Nsd3, Atp6v0c,
Bdp1, Nck2, Taf4, Nlrp4a, Cacnb4, Luc7l, Stim2, Banp, Rfx7, Mcc, Syt4, Hoxa1, Parp9, Gm7334, H3f3a, Tgfbr3, Pdia3, Nppc, Gpm6a, Usp24, Lgr5, Nfat5, B3galt1, Irf9, Adamts5,
Slx4, Fnip2, Stxbp5, Meis2, Poglut2, Atp13a3, Gemin5, Cep68, Mpp3, Phtf2, Jak1, Defb4, Cfap52, Pwwp3b, Sephs1, Rtn4rl1, Rbbp6, Abcc5, Qser1, Med17, Nudt11, Lbr, Fgd6, Il21, G3bp2,
Anxa2, Abca1, Luzp2, Asb7, Plk1, Plekha1, Ccdc47, Atp8a1, Als2, Atxn2, BC048403, Frs2, Mrps26, Slc71a2, Utp15, Kcna4, Nfatc3, Kdelr1, Efemp1, Brd1, Coprs, Thrap3, Fmnl2, Gria4, Slc35f3,
Dscc1, Tnr, Zeb1, Kif5c, Adarb1, Cdon, Sem1, Nptx1, Ptpn1, Rundc3b, Abcg1, Dot1l, Utrn, Stk35, Ppp2r5e, Dnmt3a, Lin7a, Cxcl14, Gphn, Golga1, Hltf, Prl, Kcna1, Xpr1, Ptk2,
Zswim6, Retreg1, Dlgap2, Pitpnb, Slc35d3, Map3k10, Bnip2, Ppp6r3, Acin1, Itga9, Alcam, U2surp, Cntn1, Qki, Ddr2, Tmem108, Fer, Dcaf5, Nog, Pdpk1, Npnt, Sec31b, Ly6c1, Golm2, Hacd2,
Gria2, Man2a1, Dipk2a, Cadps, Lhx8, Tardbp, Emp2, Yy1, Ctnnd1, Ttr, Neurod1, Rock1, Smgc, Zdhhc20, Suz12, Hif1a, Vps13b, Uxt, Ankib1, Esyt2, Celsr2, Map4k5, Txlng, Tmod1, Lrig1,
Plagl2, Gopc, Bcl2l2, Agtpbp1, Tead1, Mad2l1, Spag9, Pdk4, Pds5b, Apln, Dusp2, Hs2st1, Macf1, Kcng3, Zbtb21, Onecut2, Mdh1, Serbp1, Pptc7, Apbb3, Atxn7, Smc3, Ttll4, Ptpre, Tenm4,
Skp2, Zfp518b, Slc6a6, Prr9, Snx3, Trip4, Sec11a, Adcy6, Gm5820, Edil3, Prkca, 1110004F10Rik, Ptprz1, Rev3l, Ppp3cb, Igf2bp3, Mif4gd, Zfc3h1, Abhd3, Atrx, Grk3, Chl1, Tbc1d23, Pmp22, St18,
Zswim5, Etv6, Snx14, Nap1l1, Plekhg3, Cnn3, Prl7c1, Phf8, Xpo7, Srsf4, Sgce, Fancd2, Tspan3, Armc8, BC013529, Tmem33, Tulp4, Jun, Zeb2, Psip1, Amd1, Dpp9, Kap, Mars2, Myo10,
Btbd7, Aldh1a2, Cept1, Cep97, Ubl3, Copb1, Med12l, Tmem198, Runx1t1, Irf2bp1, Sgip1, Atf6, Bbs9, Lrrfip2, Igf1r, Strn, Krit1, Dazl, Son, Rffl, Baz2a, Cyld, Btaf1, Cep152, Rnh1,
Foxn2, Ube2z, Tasp1, Lats1, Arhgap35, Cplane1, Rnps1, Shcbp1l, Dnajc13, Wdr44, Arhgap24, Rps6kb1, Bmi1, Cggbp1, Rab1, Il4, Ankrd10, Atosb, Celf4, Carm1, Tpp2, Paip1, Alg5, Szrd1, Vmp1,
Svep1, Atp6v1h, Ier5l, Kdm7a, Cul4a, Nhlh1, Csmd3, Garre1, Secisbp2l, Adam17, Ptp4a1, R3hdm1, Stxbp5l, Ubr3, Stt3b, Six2, Vegfd, Rps6ka4, Arg1, C77370, Ubald2, Btbd10, Trrap, Pknox1, Hsd3b4,
Camta1, Agap1, Coq10a, Plxnc1, Caprin2, Npas4, Arl5a, Tmem215, Selenok, Dapk1, Elavl2, Igsf1, Sim1, Zfp654, Snx6, Gm11992, Copa, Cpeb3, Dock3, Pik3ca, Slc1a2, Tyr, Desi2, Calcr, Slc41a3,
Sp4, Dcaf1, Pfdn4, Myrip, Dnajb9, Mtus2, Atf7ip, Fgf4, Sort1, Pde10a, Gnpda2, Mapk14, Ilf3, Kcns3, Prkra, Fam91a1, Zmynd11, Ppp3r1, Ap3b1, Arid2, Rc3h2, Gas7, Cdk5r1, Rps6kc1, Tafa1,
Edem3, Rab6a, Slc25a16, Uimc1, Trp63, Pde12, Mecp2, Smarcad1, Rnf146, Fgf16, Lmntd1, Syncrip, Neto2, Bcl11a, Anp32e, Kctd1, Tcf4, Pcbp2, Fras1, Zfp644, Gskip, Srsf6, Tshz3, Myo1c, Prdm16,
Stk24, Eras, Ldb2, Zfp512, Plaat3, Fam120c, Serpine2, Ltn1, Fam131b, Klf10, Pip5k1b, Prdm13, Fut8, Dcx, Nfia, Rgs7bp, Rybp, Usp1, Cnot12, Abat, Zfp664, Zdhhc15, Cox7b, Arid1b, Pbx1,
Qtman, Elavl4, Lhfpl3, Rlim, Grb10, Ing3, Cwc22, Ech1, Klhdc3, Hnrnpd, E2f7, Epn2, Smad7, Gng12, Pcbp1, Prl2b1, Ttbk2, Eid1, Dlx3, Gprc5b, Rit2, 2510009E07Rik, Gsk3b, Kif23, Cdh8,
Slc4a7, H3f3b, Ssr3, Twf1, Slc30a7, Zic3, Sbno1, Ube2e3, Rasef, Thsd7a, Grem2, Nrf1, Fbxo30, Ly6c2, 3110009E18Rik, Usp7, Uckl1, Stag2, Sec23a, Igf1, Cadm2, Homez, Tgif2, Myt1l, Kmt2a,
Xiap, Tbc1d8b, Hmgn2, Eif2ak3, Tsc1, Wnt7a, Rnf130, Fam151b, Sh3rf3, Dnajc8, Porcn, Sf3a3, Dock9, Cd40lg, Ssbp2, Chmp7, Mex3a, Acsl1, Slc20a2, Slc68a2, Dedd, Tcf21, Arf6, Nrk, Plxnd1,
AI593442, Scn1a, Pigo, Cmtm6, Slc25a26, Gucy1b1, Sh3kbp1, Gnao1, Creb1, Ubxn7, Cldn25, Sdc2, Eaf1, Usp25, Zfp740, Dhx40, Tapt1, Kat6a, Ptgs1, Ppp4r4, Cav1, Pappa2, Ppm1b, Btbd1, Capn7,
Lrp2, B630019K06Rik, Ubr5, Maml1, Rhoa, Galnt13, Npas3, Prpf40a, Msi2, Nrarp, Zfp608, Yod1, Ahctf1, Camk2a, Epas1, Pten, Lrrcc1, Vav3, Cep350, AI597468, Slc33a1, Tmem245, Mia2, Pcmtd2, Cpne3,
Dgke, Pdcl, Arhgap5, Dixdc1, Plekha3, Mphosph9, Tiam1, Slc43a1, Zfp770, Rnf38, Synj1, Zfp704, Synj2bp, Zbtb34, Tsc22d2, Alas1, Itpr1, Rb1cc1, Setd3, Zfp513, Aadat, Arid1a, Hycc2, Kif13a, Thoc1,
Cpne8, Pax3, Pou3f3, Asap2, Tfap2b, Heatr3, Zfp619, Irf2, Mfhas1, Ino80, Ivns1abp, Epha7, Faf2, Pag1, Mbnl2, Actl6a, Pdk3, Olfml2b, Rbm24, Hivep2, Fbxo45, Klhl9, Pcgf3, Pcgf2, Styx,
Pum1, Sltm, Skil, Rab11a, D16Ertd472e, Adamts19, Fa2h, Lin7c, Herpud1, Atp6v1c1, Spry2, Adamts1, Rad54l, Det1, Pcmtd1, Evi5, Med13, Acvr1c, Efna4, Rhoc, Zfp827, Rev1, Arl14epl, Mapkbp1, Pnisr,
Tmem39a, Smoc1, Yipf6, Zfp516, Pttg1, Osm, Ttpa, Nfkb1, Cox16, Map3k2, Gtf3c2, Igfbp3, Tnks2, Agps, Rbfox2, Eml2, Nfatc2, Sgpp1, Atp2b1, BC031353, Cog3, Kpna4, Sh3gl3, Fbxo21, Arl4a,
Psd3, Lmtk2, Dtna, Otud4, Cenpt, Fcho2, Tmc2, Ptprg, Nup58, Sdc3, Zbtb37, Unc13c, Ublcp1, Capn10, Frmpd4, Gas1, Sri, Pth2r, Dio2, Eif4enif1, Tmeff1, Pdik1l, Sox11, Snai2, Glra2,
Coro1c, Tanc2, Slc12a2, Kmt5a, Hs3st3b1, Ranbp1, Nsd1, Proser1, Kdm4c, Pcdh10, Ccdc150, Prdm2, Gabpa, Ptbp1, Mib2, Mtus1, Ocln, Nup205, Chuk, Odf2l, Bmp4, Dhx9, Skp1, Triml1, Lypla1,
Phip, Pcyt1b, Ldlrad4, Ly6f, Zdhhc13, Dyrk2, Bche, Map3k1, Nckap5, Pam, Mrpl33, Sumo2, Capza1, Acer2, Cast, Ric1, Tab3, Rabgap1l, Lpp, Hecw2, Cep85, Pou3f1, Tent4b, Foxo6, Cdc42se2,
Map4k3, Cntn4, Kcnk1, Dnajc11, Zfpm2, Kng2, Has3, Phf21a, Bcor, Samtor, Lrp12, Desi1, Actc1, Aph1a, Mylip, Notum, E2f8, Rbm22, Eif5a2, Tsen15, Jade1, Usp9x, Aldh1a3, Nlrp4f, Eva1a,
Nr3c1, Syt6, Apcdd1, Rmnd5b, Pitx2, Grb7, Iffo2, Srek1ip1, Olfm3, Ptbp2, Pdcd10, Gm527, Pip4p2, Slitrk1, Ankrd27, Slitrk4, Ash1l, Cblb, Baz1a, Fign, Afdn, Lrig3, Arhgef6, Slc6a8, Chm,
Arl4c, Blcap, Pcdh19, Fgr, Tmem64, Shisa6, Fgf7, Hmgn5, Lmbrd2, Ski, Lrp8, Hoxb2, Ccdc88a, Shoc2, Atf1, Unc5c, Nalf1, Dnajc25, Ypel2, Klhl2, Lcmt2, Csde1, Mbip, Cttn, Dll4,
Armcx3, Cadm3, Canx, Wipf1, Arrdc3, Tom1l1, Dcc, Nkain1, Sema4d, Pole4, Hipk1, Pla2g5, Kcnj16, Nsg2, Tomm40, Arf4, Samd4, Fbxo33, Cdc14a, Creld2, Ube2n, Selenot, Kansl1, Bckdk, Lrrc41,
Atxn7l2, Il3, Usp28, Etv1, Pan3, Sox3, Dcaf12, Cald1, Xpot, Necab1, Ppp1r13l, Timm8a1, Tmem248, Med28, BC018507, Nol4, Casd1, Ptpn2, Nr2c2, Traf4, Vps4a, Zfp598, Rasa3, Rab39a, Eed,
Atat1, Palld, Stx7, Unkl, Zbtb41, Ankrd13d, Zfp384, Socs3, Trank1, Acbd5, Ipmk, Mtpn, Rsf1, Ube2d3, Slc5a3, Dusp13, Dmd, Pfn2, Hoxa10, Jcad, Opn3, Plpp5, Rcn2, Nkrf, Scoc,
Srsf10, Ikzf2, Insm1, Ttc8, Kcnj2, Fhl2, Tnrc6c, Mbtps1, Zfp503, Osbpl8, Hnrnpll, Amd2, Jam3, Tspan14, Ogt, Gjc1, Usf2, Il10, B3galt6, Net1, Eif5b, Gpr37, 9430038I01Rik, Ube2d1, Gjb6,
Eif3j1, Aspa, Scarb2, Kdm6a, Xk, Hcrtr2, BC094916, Ktn1, Rassf3, Ptpn14

Regulator: mmu-miR-340-5p
